Thin upper lip vermilion
Homo sapiens, Enrichr library DisGeNET

Set type: genes associated with a disease
Resource: https://www.disgenet.org

Genes (124):
WDR62 ADSL MID1 NAA10 IGF1R AP3B1 ADGRG6 SNORD115-1 ATIC MAGEL2 CHST14 TRAPPC9 PIEZO2 PAK3 SMAD4 DVL1 SETD5 CSNK2A1 RAD21 PWRN1 RPL10 GLIS3 BCR NALCN ACTB
STIL OTUD6B MCPH1 CTNNB1 UBE3B NDN WNT5A SMARCE1 LMBRD1 ANKLE2 WAC KAT6A MAF LAS1L CEP135 SEC23A ARX ATRX PPM1D SPECC1L PHC1 PACS1 CRKL PGAP3 MTOR
OPHN1 TAF13 SON KCNJ2 PITX2 UNC80 IRF6 SASS6 FBN1 PYCR2 CDK13 CACNA1C ZBTB18 CEP63 ACTG1 FAR1 SNORD116-1 HERC2 PTRH2 NIPBL MED12 KDM5C WDR19 ADNP CPAP
CCNQ PDGFRB CIT SETBP1 TAF6 CDK5RAP2 PUF60 KMT2A ROR2 AGL MCTP2 DCPS DPM2 KNL1 MYO18B SMC1A EBF3 KIF11 PMM2 PQBP1 MKRN3 KIF14 NPAP1 GATAD2B RNF135
MAN1B1 MKRN3-AS1 B3GLCT NFIA ARID1B HDAC8 SNRPN OFD1 PIGV MBD5 PWAR1 CEP152 BCL11A CLP1 SMC3 GNE EXT1 ASPM MAPK1 SNHG14 CDK6 TRPS1 NOG MFSD2A
